Organism: Mus musculus
Source: Alliance of Genome Resources disease annotations
Evidence codes: IEA electronic annotation; TAS traceable author statement

Associated genes (5):
- Best1 (bestrophin 1): implicated via orthology, IEA based on BEST1 (Hsa) | implicated, TAS (Best1<tm1.1Amar>) PMID:20053664
- Htra1 (HtrA serine peptidase 1): implicated via orthology, IEA based on HTRA1 (Hsa)
- Impg1 (interphotoreceptor matrix proteoglycan 1): implicated via orthology, IEA based on IMPG1 (Hsa)
- Impg2 (interphotoreceptor matrix proteoglycan 2): implicated, TAS (Impg2<em1Visu>) PMID:32265257 | implicated via orthology, IEA based on IMPG2 (Hsa)
- Prph2 (peripherin 2): implicated via orthology, IEA based on PRPH2 (Hsa)

Shown not to apply (1):
- Best1 : not implicated, TAS (Best1<tm2.1Web>) PMID:31201163

Disease: vitelliform macular dystrophy
A macular degeneration that it is characterized by the disruption of cells in a small area near the center of the retina, the macula and may cause progressive vision loss.
Identifier: DOID:0050661
Synonyms: juvenile-onset vitelliform macular dystrophy; vitelliform dystrophy; vitelliform macular dystrophies
Parent terms: is a macular degeneration; is a Hereditary Eye Diseases
